Phenotype: lymph node atrophy
Species: Mus musculus
Database: Mouse Genome Informatics, Mammalian Phenotype annotations of single-gene genotypes
Description: acquired diminution of the size of lymph node tissue associated with wasting as from death and reabsorption of cells, diminished cellular proliferation, decreased cellular volume, pressure, ischemia, malnutrition, reduced function or malfunction, or hormonal changes; occurs with age, immobilization, weightlessness, malnutrition or denervation
Identifier: MP:0031071
Synonyms: atrophic lymph node
Parent terms: is a small lymph nodes

Genes whose perturbation gives this phenotype (1):
- Tk1 (thymidine kinase 1): Tk1<tm1Vnd>/Tk1<tm1Vnd> PMID:12559842
